Organism: Homo sapiens
Source: miEAA, miRTarBase mature

microRNAs (1):
- hsa-miR-26b-5p

microRNA set: GPR39
